Disease: cerebral cavernous malformation
Species: Saccharomyces cerevisiae S288C
Database: Alliance of Genome Resources disease annotations
Description: A cerebrovascular disease that is characterized by dilated blood-filled capillaries lacking structural support.
Identifier: DOID:0060669
Synonyms: brain cavernous hemangioma; brain cavernous hemangiomas; CAM; Cavernous Angioma, Central Nervous System; Cavernous Angiomatous Malformation; cavernous angiomatous malformations
Parent terms: is a cavernous hemangioma; is a central nervous system hemangioma; is a cerebrovascular disease; is a Central Nervous System Vascular Malformations
Evidence codes: IEA electronic annotation

Associated genes (4):
- CDC42 (Rho family GTPase CDC42): implicated via orthology, IEA based on cdc-42 (Cel)
- SPS1 (putative serine/threonine protein kinase SPS1): implicated via orthology, IEA based on gck-1 (Cel)
- STE11 (mitogen-activated protein kinase kinase kinase STE11): implicated via orthology, IEA based on MAP3K3 (Hsa)
- TEP1 (putative phosphatidylinositol-3,4,5-trisphosphate 3-phosphatase): marker via orthology, IEA based on PTEN (Hsa)
